Organism: Sus scrofa
Source: Gene Ontology annotations
Aspect: molecular function
Evidence codes: IEA electronic annotation

Genes annotated directly: enables, IEA (5):
- LOX (lysyl oxidase)
- LOXL1 (lysyl oxidase like 1)
- LOXL2 (lysyl oxidase like 2)
- LOXL3 (lysyl oxidase like 3)
- LOXL4 (lysyl oxidase like 4)

Further genes annotated to more specific terms (13):
AOC1, AOC2, DAO, DDO, IL4I1, LOC100520329, LOC100525099, LOC110256000, MAOA, MAOB, PNPO, RNLS, VCAM1

GO term: oxidoreductase activity, acting on the CH-NH2 group of donors, oxygen as acceptor
Catalysis of an oxidation-reduction (redox) reaction in which a CH-NH2 group acts as a hydrogen or electron donor and reduces an oxygen molecule.
Identifier: GO:0016641
Parent terms: is a oxidoreductase activity, acting on the CH-NH2 group of donors
Child terms with annotated genes: protein-lysine 6-oxidase activity (5); pyridoxamine phosphate oxidase activity (1); diamine oxidase activity (1); monoamine oxidase activity (12)
